Organism: Mus musculus
Source: Enrichr library miRTarBase 2017
Set type: experimentally supported targets of a microRNA
Resource: http://mirtarbase.mbc.nctu.edu.tw/

Genes (333):
Abcc5, Abcg1, Actg1, Acvr1b, Adamts15, Adipor2, Adra2a, Agap1, Ago3, Akt1, Anapc2, Ankrd52, Apba1, Apbb3, Arhgap1, Arid3b, Arl5a, Armc2, Arpp19, Arpp21, Arrdc3, Atp2a2, Atp2b2, Atp6v1b2, Bach1,
Bahcc1, Bcl7c, Bmpr1a, Braf, Bsg, Btbd3, C11ORF54, C11ORF95, C15ORF39, C6ORF120, Ca2, Cacna1e, Cadm2, Capns1, Cat, Cbx5, Ccdc127, Ccnd1, Cd164, Cdr2l, Celf5, Cemip2, Cep120, Cfap97, Chd3,
Chd7, Chd9, Cldn12, Cnih4, Cnr1, Cntn2, Col4a2, Cpeb2, Cpeb4, Crem, Crk, Csnk2a1, Csrnp2, Ctsb, D630045J12Rik, Dcph1, Ddn, Ddx10, Dip2b, Dlc1, Dmd, Dnajc1, Dnajc27, Dnhd1, Dnm3,
Donson, Dusp1, Dusp6, E2f3, Eea1, Egln2, Eif2ak3, Eif4ebp2, Eif4g2, Elp2, Epb41l1, Epb41l5, Epha4, Ephb3, Ercc6, Esam, Fam135a, Fam171a1, Farp1, Fbxl14, Fgd4, Flna, Flywch1, Fmn2, Fndc3a,
Fnip1, Fnip2, Fras1, Frmd5, Fut9, Gabra6, Gabrb2, Gad1, Gba2, Gga3, Gnal, Gnl3l, Gns, Gpcpd1, Gpr137, Gpr63, Gramd1b, Greb1l, Gria2, Gria3, Grik2, Gtf3c2, Gxylt1, Hdx, Hic2,
Homer1, Hoxb4, Hr, Ifnar1, Igdcc3, Igdcc4, Igf1r, Ikbkg, Itga4, Itsn2, Jam2, Jph4, Kcna1, Kcnc1, Kcnc2, Kcnj10, Kctd21, Kctd7, Khsrp, Kif1a, Kif21b, Kifc2, Klf8, Knop1, Kpna1,
Lcor, Lfng, Limd1, Tgs1, Lnpk, Lpgat1, Lrig2, Lsamp, Maneal, Map4k3, Marchf9, Mast2, Matcap1, Meis2, Mex3a, Mnt, Msi2, Msra, Mtf1, Mtf2, Mtmr4, Mtpn, Mycbp, Myorg, Naa40,
Ncor1, Ndst3, Nell2, Nf2, Nfxl1, Nid1, Nlk, Arc, Nol8, Nova1, Nr2e1, Nr6a1, Nras, Nup214, Nup35, Patl1, Pbrm1, Pcgf3, Pdgfrb, Pgrmc1, Piga, Pigs, Pigw, Pik3ip1, Pld3,
Pnkd, Ppargc1b, Ppm1e, Ppme1, Ppp3r1, Prdm1, Prickle1, Prrc2c, Psd3, Psme4, Ptgds, Ptprd, Ptpru, Pxdn, Rab11fip4, Rdh10, Rdx, Reep4, Rffl, Rnf167, Rnf213, Rnf44, Rnf5, Rock2, Rpia,
Sacm1l, Scara3, Scn8a, Sdhaf3, Sec14l1, Sema4f, Sema4g, Serf2, Sfmbt1, Sh2b3, Siral2, Skil, Slc15a2, Slc20a1, Slc22a23, Slc22a6, Slc23a1, Slc24a2, Slc25a18, Slc25a23, Slc25a4, Slc29a3, Slc2a3, Slc2a6, Slc35a4,
Slc4a7, Slc4a8, Slc66a1, Slc6a8, Slc8a2, Slc9a2, Slco5a1, Slitrk4, Slitrk5, Smcr8, Smg1, Sned1, Snx30, Snx5, Sowaha, Sptbn2, Srcin1, Srek1, Srgap3, Srrm4, Ssh1, Stat2, Stat3, Stim1, Stk35,
Stx17, Stx3, Syn3, Syncrip, Synj1, Syt11, Syt5, Tbc1d14, Tbc1d24, Tenm2, Tgfbr1, Tgfbr3, Thbs1, Thrsp, Tmed5, Tmem214, Tor1aip2, Tram1l1, Trib2, Trim6, Trps1, Tspan2, Ttc14, Tub, Tubb4a,
Ubap2, Ubxn4, Unc80, Usp22, Usp32, Usp45, Usp47, Vav3, Vsnl1, Wdtc1, Wnk1, Xkr8, Ylpm1, Zc3h11a, Zdhhc24, Zeb2, Zfp12, Zfp318, Zfp354b, Zfp462, Zfp583, Zfp641, Zfp664, Zfp740, Zkscan2,
ZNF174, ZNF248, ZNF25, ZNF280B, ZNF444, ZNF644, Zscan22, Zswim5

Gene set: mmu-let-7b-5p
